LY6E (Homo sapiens): relations recorded in curated interaction databases

LY6E interacts with CD247 (BioGRID/HPRD) [PMID 9575182]; FCGR2B (HPRD) [PMID 11576217]; HNF1A (BIND) [PMID 14988562]; MFSD6 (IntAct/BioGRID) [PMID 32296183]; RIGI (BioGRID) [PMID 32513696]; TMEM140 (IntAct/BioGRID) [PMID 32296183]; TMEM19 (IntAct/BioGRID) [PMID 32296183]; TRARG1 (BioGRID) [PMID 32296183]; TRIM25 (BioGRID) [PMID 29117863].